Organism: Homo sapiens
Source: Enrichr library Rummagene signatures
Set type: gene sets mined from supplementary tables of open-access papers
Resource: https://rummagene.com/

Labelled down (51):
ABLIM2, ACTA2, ACTC1, ADRA2C, ASCL3, ASZ1, BAG2, BNC1, CACNA1B, CEMIP, COLGALT2, CPNE5, CTNND2, DLG2, DYDC1, EFHD1, FCAMR, HSF2BP, JDP2, KCNH3, KCNH4, KIAA0930, KIF1A, LDLRAD1, LRATD1,
LRRC71, MDFI, MEST, NDRG4, NOG, NTN3, OLFML2B, PDGFB, PRRX2, PTPRB, RORC, SCGB1A1, SH3GL3, SLC34A3, SLC6A20, SMOC2, SULF2, TAGLN, TFAP2C, TG, THBS2, TIMP3, TRPC3, UCHL1, WNT7B,
ZFP57

Gene set: PMC8755441-mmc3.xlsx-IRF1-Down-Symbol
Study: PMC8755441
